Compound: cis-Piperidine-2,3-dicarboxylic acid
Species: Homo sapiens
Database: Probes & Drugs

Targets (8):
- BLM (BLM RecQ like helicase): biochemical pActivity 6.0
- GRIN1 (glutamate ionotropic receptor NMDA type subunit 1): biochemical pActivity 4.0
- GRIN2A (glutamate ionotropic receptor NMDA type subunit 2A): biochemical pActivity 4.0
- GRIN2B (glutamate ionotropic receptor NMDA type subunit 2B): biochemical pActivity 4.0
- GRIN2C (glutamate ionotropic receptor NMDA type subunit 2C): biochemical pActivity 4.0
- GRIN2D (glutamate ionotropic receptor NMDA type subunit 2D): biochemical pActivity 4.0
- GRIN3A (glutamate ionotropic receptor NMDA type subunit 3A): biochemical pActivity 4.0
- GRIN3B (glutamate ionotropic receptor NMDA type subunit 3B): biochemical pActivity 4.0
